TG(15:0/18:3(9Z,12Z,15Z)/20:4(8Z,11Z,14Z,17Z))
Homo sapiens, Harmonizome dataset HMDB Metabolites of Enzymes

Link: http://www.hmdb.ca/metabolites/HMDB43651
Set type: metabolite
Association: protein-metabolite associations by manual literature curation
Measurement: association by literature curation

Genes (34):
- CEL (carboxyl ester lipase)
- CPT1A (carnitine palmitoyltransferase 1A)
- P4HB (prolyl 4-hydroxylase subunit beta)
- LPL (lipoprotein lipase)
- CES1 (carboxylesterase 1)
- DGAT2 (diacylglycerol O-acyltransferase 2)
- MGLL (monoglyceride lipase)
- PLB1 (phospholipase B1)
- MOGAT2 (monoacylglycerol O-acyltransferase 2)
- DGAT1 (diacylglycerol O-acyltransferase 1)
- CPT2 (carnitine palmitoyltransferase 2)
- PNLIPRP2 (pancreatic lipase related protein 2 (gene/pseudogene))
- PNPLA4 (patatin like domain 4, phospholipase and triacylglycerol lipase)
- PNLIP (pancreatic lipase)
- LIPA (lipase A, lysosomal acid type)
- PNPLA3 (patatin like domain 3, 1-acylglycerol-3-phosphate O-acyltransferase)
- APOA5 (apolipoprotein A5)
- MTTP (microsomal triglyceride transfer protein)
- MOGAT1 (monoacylglycerol O-acyltransferase 1)
- APOA1 (apolipoprotein A1)
- LIPC (lipase C, hepatic type)
- APOA4 (apolipoprotein A4)
- LIPG (lipase G, endothelial type)
- MOGAT3 (monoacylglycerol O-acyltransferase 3)
- LIPF (lipase F, gastric type)
- LIPE (lipase E, hormone sensitive type)
- SLC27A1 (solute carrier family 27 member 1)
- CETP (cholesteryl ester transfer protein)
- CPT1B (carnitine palmitoyltransferase 1B)
- APOC3 (apolipoprotein C3)
- CD36 (CD36 molecule (CD36 blood group))
- APOB (apolipoprotein B)
- APOE (apolipoprotein E)
- PNLIPRP1 (pancreatic lipase related protein 1)
